Pathway: selenocysteine biosynthesis
Species: Homo sapiens
Database: HumanCyc, ConsensusPathDB

Genes (6):
PSTK, SARS1, SARS2, SEPHS1, SEPHS2, SEPSECS
